GO term: hexosaminidase activity
Species: Drosophila melanogaster
Database: Gene Ontology annotations
Description: Catalysis of the cleavage of hexosamine or N-acetylhexosamine residues (e.g. N-acetylglucosamine) residues from gangliosides or other glycoside oligosaccharides.
Identifier: GO:0015929
Parent terms: is a hydrolase activity, hydrolyzing O-glycosyl compounds
Child terms with annotated genes: alpha-N-acetylglucosaminidase activity (1); beta-N-acetylhexosaminidase activity (4)
Aspect: molecular function
Evidence codes: IBA biological aspect of ancestor; IEA electronic annotation

Genes annotated directly (2):
- Oga (O-GlcNAcase): enables, IBA
- CG7985 (uncharacterized protein): enables, IEA; IBA

Further genes annotated to more specific terms (4):
- fdl (fused lobes)
- Hexo1 (Hexosaminidase 1)
- Hexo2 (Hexosaminidase 2)
- Naglu (N-acetyl-alpha-glucosaminidase)
